Organism: Xenopus laevis
Source: Alliance of Genome Resources disease annotations
Evidence codes: IEA electronic annotation

Associated genes (19):
- bche.L (butyrylcholinesterase L homeolog): implicated via orthology, IEA based on BCHE (Hsa)
- bche.S (butyrylcholinesterase S homeolog): implicated via orthology, IEA based on BCHE (Hsa)
- bchel.L (butyrylcholinesterase like L homeolog): implicated via orthology, IEA based on BCHE (Hsa)
- bchel.S: implicated via orthology, IEA based on BCHE (Hsa)
- cxcl10.L (C-X-C motif chemokine ligand 10 L homeolog): marker via orthology, IEA based on CXCL10 (Hsa)
- cxcl10.S (C-X-C motif chemokine ligand 10 S homeolog): marker via orthology, IEA based on CXCL10 (Hsa)
- cxcr3.L (C-X-C motif chemokine receptor 3 L homeolog): marker via orthology, IEA based on CXCR3 (Hsa)
- cxcr3.S (C-X-C motif chemokine receptor 3 S homeolog): marker via orthology, IEA based on CXCR3 (Hsa)
- hmox1.L (heme oxygenase 1 L homeolog): implicated via orthology, IEA based on HMOX1 (Hsa)
- hmox1.S (heme oxygenase 1 S homeolog): implicated via orthology, IEA based on HMOX1 (Hsa)
- itgb2.L (integrin subunit beta 2 L homeolog): implicated via orthology, IEA based on ITGB2 (Hsa)
- mbl2.L (mannose binding lectin 2 L homeolog): implicated via orthology, IEA based on MBL2 (Hsa)
- oaz1.L (ornithine decarboxylase antizyme 1 L homeolog): implicated via orthology, IEA based on OAZ1 (Hsa)
- oaz1.S (ornithine decarboxylase antizyme 1 S homeolog): implicated via orthology, IEA based on OAZ1 (Hsa)
- tnf.L (tumor necrosis factor L homeolog): implicated via orthology, IEA based on TNF (Hsa)
- tnf.S (tumor necrosis factor S homeolog): implicated via orthology, IEA based on TNF (Hsa)
- tp53.L (tumor protein p53 L homeolog): implicated via orthology, IEA based on TP53 (Hsa)
- tp53.S (tumor protein p53 S homeolog): implicated via orthology, IEA based on TP53 (Hsa)
- ucp3.L (uncoupling protein 3 (mitochondrial, proton carrier) L homeolog): implicated via orthology, IEA based on UCP3 (Hsa)

Disease: coronary restenosis
Recurrent narrowing or constriction of a coronary artery following surgical procedures performed to alleviate a prior obstruction.
Identifier: DOID:4247
Synonyms: coronary restenoses
Parent terms: is a coronary stenosis
